ARF protein signal transduction (GO:0032011)
Mus musculus, miEAA, GO Annotations indirect mature

microRNAs (22):
- mmu-let-7b-5p
- mmu-miR-136-5p
- mmu-miR-1b-5p
- mmu-miR-223-3p
- mmu-miR-297a-5p
- mmu-miR-301b-3p
- mmu-miR-324-3p
- mmu-miR-340-5p
- mmu-miR-466b-3p
- mmu-miR-466c-3p
- mmu-miR-466d-5p
- mmu-miR-466f-3p
- mmu-miR-466i-5p
- mmu-miR-466k
- mmu-miR-466l-5p
- mmu-miR-466m-3p
- mmu-miR-466o-3p
- mmu-miR-466p-3p
- mmu-miR-532-5p
- mmu-miR-541-5p
- mmu-miR-672-5p
- mmu-miR-9-5p
